Organism: Mus musculus
Source: miEAA, GO Annotations indirect mature

microRNAs (82):
- mmu-let-7b-5p
- mmu-miR-105
- mmu-miR-106a-5p
- mmu-miR-106b-5p
- mmu-miR-1187
- mmu-miR-1191a
- mmu-miR-1198-5p
- mmu-miR-124-3p
- mmu-miR-125a-5p
- mmu-miR-125b-5p
- mmu-miR-149-5p
- mmu-miR-150-5p
- mmu-miR-15a-5p
- mmu-miR-17-5p
- mmu-miR-181a-5p
- mmu-miR-184-3p
- mmu-miR-190a-5p
- mmu-miR-1943-5p
- mmu-miR-1964-5p
- mmu-miR-1971
- mmu-miR-1981-5p
- mmu-miR-1b-5p
- mmu-miR-20a-5p
- mmu-miR-223-3p
- mmu-miR-24-3p
- mmu-miR-26a-5p
- mmu-miR-26b-5p
- mmu-miR-290a-5p
- mmu-miR-291a-3p
- mmu-miR-291b-3p
- mmu-miR-292a-5p
- mmu-miR-294-3p
- mmu-miR-295-3p
- mmu-miR-297b-3p
- mmu-miR-302a-3p
- mmu-miR-302b-3p
- mmu-miR-302d-3p
- mmu-miR-3059-5p
- mmu-miR-3064-5p
- mmu-miR-3065-5p
- mmu-miR-3085-3p
- mmu-miR-3087-3p
- mmu-miR-30a-5p
- mmu-miR-30b-5p
- mmu-miR-30c-5p
- mmu-miR-30d-5p
- mmu-miR-30e-5p
- mmu-miR-3110-5p
- mmu-miR-324-3p
- mmu-miR-340-5p
- mmu-miR-3470a
- mmu-miR-3470b
- mmu-miR-3473d
- mmu-miR-376b-3p
- mmu-miR-384-5p
- mmu-miR-3964
- mmu-miR-425-5p
- mmu-miR-466a-3p
- mmu-miR-466a-5p
- mmu-miR-466b-3p
- mmu-miR-466c-3p
- mmu-miR-466d-3p
- mmu-miR-466d-5p
- mmu-miR-466e-3p
- mmu-miR-466e-5p
- mmu-miR-466i-5p
- mmu-miR-466k
- mmu-miR-466l-5p
- mmu-miR-466m-3p
- mmu-miR-466n-5p
- mmu-miR-466o-3p
- mmu-miR-466p-3p
- mmu-miR-466p-5p
- mmu-miR-467g
- mmu-miR-511-3p
- mmu-miR-5125
- mmu-miR-5127
- mmu-miR-541-5p
- mmu-miR-674-5p
- mmu-miR-883a-5p
- mmu-miR-9-5p
- mmu-miR-93-5p

microRNA set: postsynapse to nucleus signaling pathway (GO:0099527)
